MP_ABNORMAL_OSTEOCLAST_DIFFERENTIATION
Mus musculus, MSigDB 2026.2.Mm, Mammalian Phenotype Ontology

atypical production of or inability to produce the specialized phagocytic cells associated with the absorption and removal of the mineralized matrix of bone tissue

Exact source: MP:0008396

Members (86):
- Lepr (leptin receptor)
- Cd47 (CD47 antigen (Rh-related antigen, integrin-associated signal transducer))
- Pdk4 (pyruvate dehydrogenase kinase, isoenzyme 4)
- Pmepa1 (prostate transmembrane protein, androgen induced 1)
- Runx2 (runt related transcription factor 2)
- Plcg2 (phospholipase C, gamma 2)
- Tyrobp (TYRO protein tyrosine kinase binding protein)
- Tnfrsf11b (tumor necrosis factor receptor superfamily, member 11b (osteoprotegerin))
- Dkk2 (dickkopf WNT signaling pathway inhibitor 2)
- Sqstm1 (sequestosome 1)
- Siglec15 (sialic acid binding Ig-like lectin 15)
- Syk (spleen tyrosine kinase)
- Il17rb (interleukin 17 receptor B)
- Nos2 (nitric oxide synthase 2, inducible)
- Tob2 (transducer of ERBB2, 2)
- Ptger2 (prostaglandin E receptor 2 (subtype EP2))
- Tmem64 (transmembrane protein 64)
- Inpp4b (inositol polyphosphate-4-phosphatase, type II)
- Inpp5d (inositol polyphosphate-5-phosphatase D)
- Sh3bp2 (SH3-domain binding protein 2)
- Il6st (interleukin 6 signal transducer)
- Cd40lg (CD40 ligand)
- Cnot3 (CCR4-NOT transcription complex, subunit 3)
- Ccn3 (cellular communication network factor 3)
- Gulp1 (GULP, engulfment adaptor PTB domain containing 1)
- Gpr55 (G protein-coupled receptor 55)
- Csf1 (colony stimulating factor 1 (macrophage))
- Tnfsf14 (tumor necrosis factor (ligand) superfamily, member 14)
- Camk4 (calcium/calmodulin-dependent protein kinase IV)
- Traf6 (TNF receptor-associated factor 6)
- Lif (leukemia inhibitory factor)
- Il6 (interleukin 6)
- Gsn (gelsolin)
- Ptgs2 (prostaglandin-endoperoxide synthase 2)
- Igf2 (insulin-like growth factor 2)
- Il20ra (interleukin 20 receptor, alpha)
- Stat1 (signal transducer and activator of transcription 1)
- Was (Wiskott-Aldrich syndrome)
- Gpr68 (G protein-coupled receptor 68)
- Id1 (inhibitor of DNA binding 1, HLH protein)
- Jdp2 (Jun dimerization protein 2)
- Hivep3 (human immunodeficiency virus type I enhancer binding protein 3)
- Hcst (hematopoietic cell signal transducer)
- Fosl2 (fos-like antigen 2)
- Rassf2 (Ras association (RalGDS/AF-6) domain family member 2)
- Fos (Fos proto-oncogene, AP-1 transcription factor subunit)
- Gab2 (growth factor receptor bound protein 2-associated protein 2)
- Notch3 (notch 3)
- Cebpb (CCAAT/enhancer binding protein beta)
- Nlrp3 (NLR family, pyrin domain containing 3)
- Bbln (bublin coiled coil protein)
- Gpc3 (glypican 3)
- Atp6v0d2 (ATPase, H+ transporting, lysosomal V0 subunit D2)
- Rab33b (RAB33B, member RAS oncogene family)
- Adam8 (a disintegrin and metallopeptidase domain 8)
- Ank (progressive ankylosis)
- Tlr4 (toll-like receptor 4)
- Dcstamp (dendrocyte expressed seven transmembrane protein)
- Csf1r (colony stimulating factor 1 receptor)
- Atp6v1h (ATPase, H+ transporting, lysosomal V1 subunit H)
- Irs1 (insulin receptor substrate 1)
- Lep (leptin)
- Ccr2 (C-C motif chemokine receptor 2)
- Xylt1 (xylosyltransferase 1)
- Ptger4 (prostaglandin E receptor 4 (subtype EP4))
- Clec2d (C-type lectin domain family 2, member d)
- Adrb2 (adrenergic receptor, beta 2)
- Cd44 (CD44 antigen)
- Esrra (estrogen related receptor, alpha)
- Nfkb2 (nuclear factor of kappa light polypeptide gene enhancer in B cells 2, p49/p100)
- Tm4sf19 (transmembrane 4 L six family member 19)
- Atp2a2 (ATPase, Ca++ transporting, cardiac muscle, slow twitch 2)
- Rgs10 (regulator of G-protein signalling 10)
- Vcp (valosin containing protein)
- Ptpre (protein tyrosine phosphatase receptor type E)
- Gulo (gulonolactone (L-) oxidase)
- Tnfrsf11a (tumor necrosis factor receptor superfamily, member 11a, NFKB activator)
- Cldn18 (claudin 18)
- Selenow (selenoprotein W)
- Ly6a (lymphocyte antigen 6 family member A)
- Ifngr1 (interferon gamma receptor 1)
- Oscar (osteoclast associated receptor)
- Nos1 (nitric oxide synthase 1, neuronal)
- Notch2 (notch 2)
- Tmem178 (transmembrane protein 178)
- Fblim1 (filamin binding LIM protein 1)
